# spermatogenic failure 46

Organism: Drosophila melanogaster
Source: Alliance of Genome Resources disease annotations
Evidence codes: IEA electronic annotation

A spermatogenic failure characterized by male infertility due to asthenoteratozoospermia with multiple morphologic abnormalities of the flagella and disorganization of the axonemal and periaxonemal structures that has material basis in homozygous or compound heterozygous mutation in the DNAH8 gene on chromosome 6p21.2.

Associated genes (2):
- Dhc1 (Dynein heavy chain 1): implicated via orthology, IEA based on DNAH8 (Hsa), Dnah8 (Mmu)
- kl-3 (male fertility factor kl3): implicated via orthology, IEA based on DNAH8 (Hsa), Dnah8 (Mmu)

Identifier: DOID:0112164
Synonyms: DNAH8-RELATED CONDITION; SPGF46
Parent terms: is a autosomal recessive disease; is a spermatogenic failure
